microRNA set: peptidase activity
Species: Mus musculus
Database: miEAA, miRPathDB GO Molecular function mature

microRNAs (9):
- mmu-miR-1905
- mmu-miR-34b-3p
- mmu-miR-148b-3p
- mmu-miR-148a-3p
- mmu-miR-152-3p
- mmu-miR-654-5p
- mmu-miR-484
- mmu-miR-1960
- mmu-miR-1948-3p
